WAY-615880
Homo sapiens, Probes & Drugs

Targets (5):
- ALDH1A1 (aldehyde dehydrogenase 1 family member A1): biochemical pActivity 4.65
- MAPT (microtubule associated protein tau): biochemical pActivity 5.08
- PKM (pyruvate kinase M1/2): biochemical pActivity 4.45
- PTPN11 (protein tyrosine phosphatase non-receptor type 11): biochemical pActivity 4.9
- RORC (RAR related orphan receptor C): biochemical pActivity 6.5
